# Dual specificity phosphatase

Organism: Homo sapiens
Source: Harmonizome dataset InterPro Predicted Protein Domain Annotations
Set type: protein domain
Association: protein-protein domain associations by sequence similarity to domain signatures
Measurement: association by computational motif search

Genes (31):
- DUSP1 (dual specificity phosphatase 1)
- DUSP10 (dual specificity phosphatase 10)
- DUSP12 (dual specificity phosphatase 12)
- DUSP13B (dual specificity phosphatase 13B)
- DUSP14 (dual specificity phosphatase 14)
- DUSP15 (dual specificity phosphatase 15)
- DUSP16 (dual specificity phosphatase 16)
- DUSP18 (dual specificity phosphatase 18)
- DUSP19 (dual specificity phosphatase 19)
- DUSP2 (dual specificity phosphatase 2)
- DUSP21 (dual specificity phosphatase 21)
- DUSP22 (dual specificity phosphatase 22)
- DUSP26 (dual specificity phosphatase 26)
- DUSP28 (dual specificity phosphatase 28)
- DUSP29 (dual specificity phosphatase 29)
- DUSP3 (dual specificity phosphatase 3)
- DUSP4 (dual specificity phosphatase 4)
- DUSP5 (dual specificity phosphatase 5)
- DUSP6 (dual specificity phosphatase 6)
- DUSP7 (dual specificity phosphatase 7)
- DUSP8 (dual specificity phosphatase 8)
- DUSP9 (dual specificity phosphatase 9)
- EPM2A (EPM2A glucan phosphatase, laforin)
- KASH5 (KASH domain containing 5)
- PTPMT1 (protein tyrosine phosphatase mitochondrial 1)
- SSH1 (slingshot protein phosphatase 1)
- SSH2 (slingshot protein phosphatase 2)
- SSH3 (slingshot protein phosphatase 3)
- STYX (serine/threonine/tyrosine interacting protein)
- STYXL1 (serine/threonine/tyrosine interacting like 1)
- STYXL2 (serine/threonine/tyrosine interacting like 2)

Link: https://www.ebi.ac.uk/interpro/entry/IPR024950
